Organism: Rattus norvegicus
Source: Rat Genome Database disease ontology annotations
Evidence codes: ISO sequence orthology

Genes annotated directly (1):
- Acox2 (acyl-CoA oxidase 2): ISO from OMIM; ISO from ClinVar PMID:16199547

Disease: congenital bile acid synthesis defect 6
A congenital bile acid synthesis defect characterized by increased liver enzymes, decreased cholesterol, and increased serum and urine levels of bile acid intermediates that has material basis in homozygous mutation in the ACOX2 gene on chromosome 3p14.
Identifier: DOID:0111067
Synonyms: CBAS6
Parent terms: is a congenital bile acid synthesis defect
